Organism: Homo sapiens
Source: Alliance of Genome Resources disease annotations
Evidence codes: IAGP association of genotype and phenotype; IEA electronic annotation

Associated genes (1):
- PEX14 (peroxisomal biogenesis factor 14): implicated, IAGP | implicated via orthology, IEA based on Pex14 (Dme)

Disease: peroxisome biogenesis disorder 13A
A Zellweger syndrome that has material basis in homozygous mutation in the PEX14 gene on chromosome 1p36.
Identifier: DOID:0080487
Synonyms: PBD13A; peroxisome biogenesis disorder 13A (Zellweger); PEX14-RELATED CONDITION
Parent terms: is a peroxisomal biogenesis disorder; is a Zellweger syndrome
